Set: GOBP_MODULATION_BY_SYMBIONT_OF_ENTRY_INTO_HOST
Species: Homo sapiens
Database: MSigDB 2026.2.Hs, GO biological process
Description: modulation by symbiont of entry into host
Exact source: GO:0052372

Members (21):
ACP2 BSG CAV1 CH25H CXCL8 EXOC2 EXOC7 FUCA2 FURIN HMGB1 HS3ST5 ITGAV KRT6A LGALS1 LGALS9 NECTIN2 P4HB SMPD1 TMPRSS2 TMPRSS4 TRIM62
